Organism: Mus musculus
Source: Rat Genome Database disease ontology annotations
Evidence codes: IAGP association of genotype and phenotype; ISO sequence orthology

Genes annotated directly (1):
- Cacna1f (calcium channel, voltage-dependent, alpha 1F subunit): IAGP from MouseDO; ISO from OMIM; ISO from ClinVar PMID:10900517

Disease: congenital stationary night blindness 2A
A congenital stationary night blindness that has material basis in mutation in the CACNA1F gene on chromosome Xp11.23.
Identifier: DOID:0110871
Synonyms: congenital stationary night blindness 2A, X-linked; congenital stationary night blindness, type 2; congenital stationary night blindness type 2A; CSNB2; CSNB2A; CSNB, incomplete, X-linked
Parent terms: is a congenital stationary night blindness; is a X-linked recessive disease
